GO term: endomembrane system
Species: Candida tropicalis MYA-3404
Database: Gene Ontology annotations
Description: A collection of membranous structures involved in transport within the cell. The main components of the endomembrane system are endoplasmic reticulum, Golgi bodies, vesicles, cell membrane and nuclear envelope. Members of the endomembrane system pass materials through each other or though the use of vesicles.
Identifier: GO:0012505
Parent terms: is a cellular anatomical structure
Child terms with annotated genes: nuclear envelope (21); endosome (6); endoplasmic reticulum (51); Golgi apparatus (27); clathrin-coated pit (3); transport vesicle (9); retromer complex (2); spitzenkorper (5); nuclear outer membrane-endoplasmic reticulum membrane network (20)
Aspect: cellular component
Evidence codes: IEA electronic annotation

Genes annotated directly (1):
- BEM3 (Bem3p): located in, IEA

Further genes annotated to more specific terms (118):
- CTRG_01220 (linker nucleoporin)
- CTRG_04098 (mannosylinositol phosphorylceramide synthase regulatory subunit)
- CLC1 (Clc1p)
- CTRG_00434 (uncharacterized protein)
- CTRG_01523 (Golgi transport complex subunit)
- YPT52 (Rab family GTPase)
- OCH1 (Och1p)
- CTRG_04918 (uncharacterized protein)
- WBP1 (dolichyl-diphosphooligosaccharide-protein glycotransferase)
- MDM34 (ERMES complex subunit)
- PMR1 (Ca(2+)/Mn(2+)-transporting P-type ATPase)
- VRG4 (GDP-mannose transporter)
- MNS1 (mannosyl-oligosaccharide 1,2-alpha-mannosidase)
- CTRG_00151 (mannose-ethanolamine phosphotransferase)
- NUP49 (FG-nucleoporin)
- SPC3 (signal peptidase complex subunit)
- GYP1 (Gyp1p)
- CTRG_03973 (importin-alpha export receptor)
- MTR10 (Mtr10p)
- CTRG_02976 (protein-S-isoprenylcysteine carboxyl O-methyltransferase)
- GLE1 (nucleoporin)
- USO1 (Uso1p)
- CTRG_02752 (dolichyl-P-Man:Man(5)GlcNAc(2)-PP-dolichol alpha-1,3-mannosyltransferase)
- CTRG_05509 (nucleoporin)
- CTRG_04406 (trans-2-enoyl-CoA reductase (NADPH))
- MLP1 (Mlp1p)
- SEC34 (Golgi transport complex subunit)
- PEP8 (retromer subunit)
- NSP1 (FG-nucleoporin)
- SEC24 (COPII subunit)
- CTRG_02141 (coatomer subunit alpha)
- CTRG_04645 (karyopherin beta)
- GPI19 (phosphatidylinositol N-acetylglucosaminyltransferase)
- CTRG_05081 (uncharacterized protein)
- SEC23 (GTPase-activating protein)
- VPS17 (retromer subunit)
- CDC42 (Rho family GTPase)
- CTRG_00002 (uncharacterized protein)
- KAP120 (Kap120p)
- CTRG_04055 (CDP-diacylglycerol--inositol 3-phosphatidyltransferase)
- CTRG_02389 (uncharacterized protein)
- CTRG_04058 (nucleocytoplasmic transporter)
- CTRG_04812 (uncharacterized protein)
- SEC21 (coatomer subunit gamma)
- CTRG_05230 (coatomer subunit epsilon)
- CTRG_04016 (putative serine/threonine protein kinase)
- CTRG_02445 (uncharacterized protein)
- CTRG_02220 (FG-nucleoporin)
- CTRG_04619 (TRAPP subunit)
- OLE2 (Ole2p)
- CTRG_04572 (dolichyl-diphosphooligosaccharide-protein glycotransferase)
- OLE1 (stearoyl-CoA 9-desaturase)
- GPI2 (phosphatidylinositol N-acetylglucosaminyltransferase)
- CTRG_05713 (uncharacterized protein)
- YPT53 (Rab family GTPase)
- APL4 (Apl4p)
- GWT1 (glucosaminyl-phosphotidylinositol O-acyltransferase)
- CTRG_05064 (uncharacterized protein)
- CTRG_04392 (ERMES complex Ca(2+)-binding regulatory GTPase)
- YPT31 (Rab family GTPase)
- CTRG_04345 (uncharacterized protein)
- SEC2 (guanine nucleotide exchange factor)
- CSH3 (Csh3p)
- SNF7 (ESCRT-III subunit protein)
- GDT1 (putative ribosome biosynthesis protein)
- CTRG_01390 (uncharacterized protein)
- CTRG_01189 (uncharacterized protein)
- CTRG_00428 (GPI-anchor transamidase subunit)
- CTRG_03653 (ERG2 family protein)
- SEC61 (translocon subunit)
- ARF1 (Arf1p)
- CTRG_02189 (uncharacterized protein)
- CTRG_05556 (GPI-anchor transamidase subunit)
- ERG2 (C-8 sterol isomerase)
- BNI1 (formin)
- CTRG_05082 (uncharacterized protein)
- SPT14 (phosphatidylinositol N-acetylglucosaminyltransferase)
- CRM1 (exportin)
- ARE2 (sterol acyltransferase)
- CTRG_03082 (uncharacterized protein)
- NMD5 (Nmd5p)
- CTRG_00131 (glycosylphosphatidylinositol-alpha 1,4 mannosyltransferase I)
- SEC26 (coatomer subunit beta)
- CTRG_00357 (uncharacterized protein)
- CTRG_04809 (uncharacterized protein)
- CTRG_05471 (uncharacterized protein)
- CTRG_04730 (GPI-anchor transamidase)
- CTRG_01345 (uncharacterized protein)
- SAC1 (phosphatidylinositol-3-phosphatase)
- OST1 (dolichyl-diphosphooligosaccharide--protein glycotransferase subunit)
- VPS21 (Rab family GTPase)
- CTRG_04657 (uncharacterized protein)
- STV1 (Stv1p)
- SPC2 (signal peptidase complex subunit)
- BIG1 (Big1p)
- CTRG_03284 (tricalbin)
- SEC4 (Rab family GTPase)
- APM4 (Apm4p)
- ARL1 (Arf family GTPase)
- CTRG_02439 (uncharacterized protein)
- ALG8 (dolichyl-P-Glc:Glc1Man(9)GlcNAc(2)-PP-dolichol alpha-1,3-glucosyltransferase)
- PDI1 (protein disulfide isomerase)
- GDA1 (guanosine diphosphatase)
- KSR1 (3-dehydrosphinganine reductase)
- ALG6 (dolichyl-P-Glc:Man(9)GlcNAc(2)-PP-dolichol alpha-1,3-glucosyltransferase)
- CCC2 (Cu(2+)-transporting P-type ATPase)
- CTRG_02977 (uncharacterized protein)
- CTRG_02830 (uncharacterized protein)
- DAP1 (Dap1p)
- ARV1 (sterol homeostasis protein)
- NUP84 (Nup84p)
- MCD4 (mannose-ethanolamine phosphotransferase)
- SEC20 (Sec20p)
- JEM1 (Jem1p)
- CTRG_02551 (TRAPP subunit)
- SRP101 (Signal recognition particle receptor subunit alpha)
- CHC1 (clathrin heavy chain)
- ERO1 (ER oxidoreductin)
